choroid plexus (part 1 of 5)
Mus musculus, Alliance of Genome Resources curated wild-type expression

Identifier: EMAPA:32741
Parent terms: part of brain; part of brain ventricle and choroid plexus
Child terms with annotated genes: lateral ventricle choroid plexus (326); 3rd ventricle choroid plexus (15); 4th ventricle choroid plexus (333); choroid plexus epithelium (29); choroid plexus stroma (11)
Aspect: anatomical structure

Genes expressed here (2501):
- Doc2g: (TS28, RNA in situ) PMID:16602821
- BC006965: (TS28, RNA in situ) PMID:16602821
- Gpx1: (TS22, RNA in situ) PMID:14681479
- Lix1: (TS22, RNA in situ) PMID:14681479
- Dnmt3a: (TS28, RNA in situ) PMID:16602821
- Melk: (TS22, RNA in situ) PMID:14681479; (TS23, RNA in situ) PMID:21267068
- Pdk1 (pyruvate dehydrogenase kinase, isoenzyme 1): (TS22, RNA in situ) PMID:14681479
- Gabrg1: (TS28, RNA in situ) PMID:16602821
- Pkm: (TS22, RNA in situ) PMID:14681479
- Gucy1b1: (TS22, RNA in situ) PMID:14681479
- Icam2: (TS28, RNA in situ) PMID:16602821
- Wnt6: (TS22, RNA in situ) PMID:14681479
- Npy5r (neuropeptide Y receptor Y5): (TS28, RNA in situ) PMID:16602821
- Capn5 (calpain 5): (TS28, knock-in reporter)
- Arg1: (TS28, RNA in situ) PMID:16602821
- Foxd1: (TS22, RNA in situ) PMID:14681479; (TS28, RNA in situ) PMID:16602821
- Kremen1: (TS22, RNA in situ) PMID:14681479
- Rfxank: (TS28, RNA in situ) PMID:16602821
- Bmp4: (TS28, RNA in situ) PMID:16602821; (TS22, RNA in situ) PMID:14681479; 2 more
- Gnaq: (TS28, RNA in situ) PMID:16602821
- Gpr158: (TS28, RNA in situ) PMID:16602821
- App: (TS28, RNA in situ) PMID:11032903; (TS22, RNA in situ) PMID:14681479
- Plcl1: (TS22, RNA in situ) PMID:14681479
- Cyp27a1: (TS28, RNA in situ) PMID:16602821
- Syp: (TS28, RNA in situ) PMID:16602821
- Nek7: (TS22, RNA in situ) PMID:14681479
- Atg3: (TS28, RNA in situ) PMID:16602821
- Sorcs1 (sortilin-related VPS10 domain containing receptor 1): (TS28, RNA in situ) PMID:18315530
- Napa (N-ethylmaleimide sensitive fusion protein attachment protein alpha): (TS28, RNA in situ) PMID:16602821
- Cnih1: (TS22, RNA in situ) PMID:14681479
- Stk25: (TS22, RNA in situ) PMID:14681479
- Slc45a4 (solute carrier family 45, member 4): (TS28, RNA in situ) PMID:16602821
- Mrps22: (TS28, RNA in situ) PMID:16602821
- Adgrb2: (TS28, knock-in reporter)
- Cln5: (TS28, RNA in situ) PMID:16602821
- Gpx6: (TS22, RNA in situ) PMID:14681479
- Kifc1: (TS22, RNA in situ) PMID:14681479
- Gdi2: (TS22, RNA in situ) PMID:14681479
- Igf2: (TS22, RNA in situ) PMID:34321999; (TS22, RNA in situ) PMID:14681479; 1 more
- Arnt: (TS22, RNA in situ) PMID:8589438; (TS21, immunohistochemistry) PMID:8589438
- Pir: (TS22, RNA in situ) PMID:34321999
- Gabbr1: (TS28, knock-in reporter); (TS28, RNA in situ) PMID:16602821
- Krt8: (TS23, RNA in situ) PMID:21267068
- Egfr: (TS28, RNA in situ) PMID:16602821
- Foxc2: (TS28, RNA in situ) PMID:16602821
- Coxfa4l2: (TS22, RNA in situ) PMID:14681479
- Atg4d: (TS28, RNA in situ) PMID:16602821
- Cstb: (TS22, RNA in situ) PMID:14681479; (TS22, RNA in situ) PMID:12466854
- Ccdc91: (TS28, RNA in situ) PMID:16602821
- Chic1: (TS28, RNA in situ) PMID:16602821
- Ppm1g: (TS28, knock-in reporter)
- Svop (SV2 related protein): (TS22, RNA in situ) PMID:14681479
- Cxcl1: (TS28, RNA in situ) PMID:16602821
- Gfap: (TS28, RNA in situ) PMID:16602821
- Ldha: (TS22, RNA in situ) PMID:14681479
- Ulk4 (unc-51-like kinase 4): (TS28, immunohistochemistry) PMID:24284070
- Grk3 (G protein-coupled receptor kinase 3): (TS28, RNA in situ) PMID:16602821
- Col4a1: (TS22, RNA in situ) PMID:14681479; (TS26, immunohistochemistry) PMID:11827796
- Lipa: (TS20, immunohistochemistry) PMID:8725147; (TS22, RNA in situ) PMID:14681479
- Cdk6: (TS28, RNA in situ) PMID:16602821
- Ostf1: (TS28, knock-in reporter) PMID:28936620
- Mki67: (TS22, immunohistochemistry) PMID:15977177; (TS27, immunohistochemistry) PMID:15977177; 1 more
- Btg3 (BTG anti-proliferation factor 3): (TS22, RNA in situ) PMID:14681479; (TS28, RNA in situ) PMID:16602821
- Lox: (TS22, RNA in situ) PMID:14681479
- Ms4a1: (TS28, RNA in situ) PMID:16602821
- Camk2a: (TS28, RNA in situ) PMID:16602821
- Slc16a2: (TS23, RNA in situ) PMID:21267068
- Scd2: (TS22, RNA in situ) PMID:14681479
- Tubb4a: (TS22, RNA in situ) PMID:14681479
- Fgfrl1: (TS28, RNA in situ) PMID:16602821
- Ppih: (TS28, RNA in situ) PMID:16602821
- S100b: (TS22, RNA in situ) PMID:14681479
- Adcy7: (TS22, RNA in situ) PMID:14681479
- Map7: (TS26, RNA in situ) PMID:9745708
- Htr1f: (TS28, RNA in situ) PMID:16602821
- Qsox1: (TS24, immunohistochemistry) PMID:18034316; (TS27, immunohistochemistry) PMID:18034316; 1 more
- Sncg: (TS28, RNA in situ) PMID:16602821
- Tsc2: (TS28, RNA in situ) PMID:16602821
- Gldc: (TS28, RNA in situ) PMID:16602821
- Cfap144: (TS28, RNA in situ) PMID:30279523
- Hacl1: (TS28, RNA in situ) PMID:16602821; (TS23, RNA in situ) PMID:21267068
- Elk1: (TS22, RNA in situ) PMID:14681479
- Trim44: (TS28, RNA in situ) PMID:16602821
- Papola: (TS22, RNA in situ) PMID:14681479
- Kcnab2: (TS28, RNA in situ) PMID:16602821
- Neurog1: (TS22, RNA in situ) PMID:17953485; (TS22, RNA in situ) PMID:14681479
- Rest: (TS28, RNA in situ) PMID:16602821
- Nrip1: (TS28, RNA in situ) PMID:16602821; (TS22, RNA in situ) PMID:14681479
- Dgcr6: (TS28, RNA in situ) PMID:16602821
- Sucla2: (TS22, RNA in situ) PMID:14681479
- Ap3d1: (TS28, RNA in situ) PMID:16602821
- Ccdc39: (TS22, RNA in situ) PMID:29317443; (TS24, RNA in situ) PMID:21131972
- Mks1: (TS23, RNA in situ) PMID:16415886
- Siah1b: (TS22, RNA in situ) PMID:14681479
- Lsamp: (TS22, RNA in situ) PMID:14681479
- Cmpk1: (TS22, RNA in situ) PMID:14681479
- Nckap1: (TS28, RNA in situ) PMID:16602821
- Akap8l (A kinase anchor protein 8-like): (TS28, RNA in situ) PMID:16602821
- Fam234b: (TS28, RNA in situ) PMID:16602821
- Dcdc2a: (TS22, RNA in situ) PMID:16869982; (TS23, RNA in situ) PMID:21267068
- Cryab: (TS28, RNA in situ) PMID:16602821
- Gcnt1: (TS22, RNA in situ) PMID:14681479
- Fuca1 (fucosidase, alpha-L- 1, tissue): (TS22, RNA in situ) PMID:14681479
- Iffo2: (TS23, RNA in situ) PMID:21267068
- Elmo2 (engulfment and cell motility 2): (TS28, RNA in situ) PMID:16602821
- Ncf1: (TS22, RNA in situ) PMID:14681479
- Galnt7: (TS20, RNA in situ) PMID:11159923; (TS22, RNA in situ) PMID:14681479; 1 more
- Gpx8: (TS22, RNA in situ) PMID:14681479
- Hprt1: (TS22, RNA in situ) PMID:14681479; (TS28, RNA in situ) PMID:16602821
- Hunk: (TS22, RNA in situ) PMID:12466854
- Tenm3: (TS22, RNA in situ) PMID:14681479
- Rnd3: (TS28, RNA in situ) PMID:16602821
- Cntfr: (TS28, RNA in situ) PMID:16602821
- Plxna1: (TS28, RNA in situ) PMID:16602821
- Efna5: (TS22, RNA in situ) PMID:14681479; (TS28, RNA in situ) PMID:16602821
- Cldn2: (TS22, RNA in situ) PMID:34321999
- Jph4: (TS28, RNA in situ) PMID:16602821
- Scly: (TS22, RNA in situ) PMID:14681479
- Apobec3: (TS22, RNA in situ) PMID:14681479
- Mtmr7: (TS28, RNA in situ) PMID:16602821
- Psmg1: (TS28, RNA in situ) PMID:16602821; (TS22, RNA in situ) PMID:12466854
- Ier5: (TS28, RNA in situ) PMID:16602821
- Anxa5 (annexin A5): (TS28, RNA in situ) PMID:16602821
- Myo10: (TS28, RNA in situ) PMID:16602821
- Ide: (TS22, RNA in situ) PMID:14681479
- Vegfa: (TS23, RNA in situ) PMID:7647376; (TS22, knock-in reporter) PMID:10433823
- Man1a: (TS22, RNA in situ) PMID:14681479
- Cbfa2t3: (TS28, RNA in situ) PMID:16602821
- Plekhb1: (TS28, RNA in situ) PMID:16602821
- Pafah1b1 (platelet-activating factor acetylhydrolase, isoform 1b, subunit 1): (TS22, RNA in situ) PMID:14681479; (TS28, RNA in situ) PMID:16602821
- Pabpn1: (TS28, RNA in situ) PMID:16602821
- Gpx4: (TS21, RNA in situ) PMID:16458079; (TS22, RNA in situ) PMID:14681479
- Sirt6: (TS28, RNA in situ) PMID:16602821
- Mpc1: (TS28, RNA in situ) PMID:16602821
- Kif4: (TS22, RNA in situ) PMID:14681479
- Ccl2: (TS28, RNA in situ) PMID:16602821
- Enpp1: (TS28, RNA in situ) PMID:16602821
- Emg1: (TS20, immunohistochemistry) PMID:25708872
- Nr2f2: (TS21, immunohistochemistry) PMID:22791192; (TS22, RNA in situ) PMID:7708064; 3 more
- Cpz (carboxypeptidase Z): (TS22, RNA in situ) PMID:14681479
- Dtnbp1: (TS28, RNA in situ) PMID:16602821
- Neurog2: (TS28, RNA in situ) PMID:16602821
- Acss1: (TS22, RNA in situ) PMID:14681479
- Gstp1 (glutathione S-transferase, pi 1): (TS22, RNA in situ) PMID:14681479; (TS28, RNA in situ) PMID:16602821
- Cfdp1: (TS28, RNA in situ) PMID:16602821
- Ppp4r3b: (TS28, RNA in situ) PMID:16602821
- Cdh3: (TS22, RNA in situ) PMID:14681479; (TS28, RNA in situ) PMID:17278136; 1 more
- Klf10: (TS28, RNA in situ) PMID:16602821
- Hand1: (TS22, RNA in situ) PMID:14681479
- Hira: (TS28, RNA in situ) PMID:16602821
- Ecel1: (TS28, RNA in situ) PMID:16602821
- Camk1: (TS28, RNA in situ) PMID:16602821
- Deup1: (TS23, RNA in situ) PMID:21267068
- Galk2: (TS22, RNA in situ) PMID:14681479
- Cdh18: (TS28, RNA in situ) PMID:16602821
- Kdm5b: (TS22, RNA in situ) PMID:14516692
- Gad2: (TS22, immunohistochemistry) PMID:23437266; (TS21, RNA in situ) PMID:23437266; 6 more
- Glo1: (TS28, RNA in situ) PMID:16602821
- Csnk1e: (TS28, RNA in situ) PMID:16602821
- Rdh10: (TS26, RNA in situ) PMID:18399539; (TS20, RNA in situ) PMID:18399539; 1 more
- Marcks: (TS25, immunohistochemistry) PMID:12888215
- Rbms1: (TS28, RNA in situ) PMID:16602821
- Nbr1: (TS28, RNA in situ) PMID:16602821
- Tek: (TS28, RNA in situ) PMID:16602821
- Cln6: (TS28, RNA in situ) PMID:16602821
- Pcp4l1: (TS24, RNA in situ) PMID:15053978; (TS28, RNA in situ) PMID:15053978
- Plcb1: (TS22, RNA in situ) PMID:14681479
- Efna2: (TS28, RNA in situ) PMID:16602821
- St6galnac4: (TS22, RNA in situ) PMID:14681479
- Slc16a6: (TS23, RNA in situ) PMID:21267068; (TS28, RNA in situ) PMID:16602821; 2 more
- Cyp19a1: (TS28, RNA in situ) PMID:16602821
- Tjp1: (TS28, immunohistochemistry) PMID:17666436; (TS23, immunohistochemistry) PMID:17666436
- Rnaseh1: (TS28, RNA in situ) PMID:16602821
- Myo5a (myosin VA): (TS28, RNA in situ) PMID:16602821
- Twf1: (TS22, RNA in situ) PMID:14681479
- Gpd2: (TS22, RNA in situ) PMID:14681479
- Plcd3: (TS23, RNA in situ) PMID:21267068; (TS22, RNA in situ) PMID:14681479
- Chodl: (TS22, RNA in situ) PMID:14681479; (TS22, RNA in situ) PMID:34321999
- Phpt1: (TS22, immunohistochemistry) PMID:19396692; (TS28, immunohistochemistry) PMID:19396692
- Diras1 (DIRAS family, GTP-binding RAS-like 1): (TS28, RNA in situ) PMID:16602821
- Pygl: (TS22, RNA in situ) PMID:14681479
- Cd86: (TS28, RNA in situ) PMID:16602821
- Slco1a4: (TS23, RNA in situ) PMID:21267068
- Gns: (TS22, RNA in situ) PMID:14681479; (TS22, RNA in situ) PMID:34321999
- Esd: (TS22, RNA in situ) PMID:14681479
- Celf2: (TS28, RNA in situ) PMID:16602821
- Prune1: (TS28, RNA in situ) PMID:16602821
- Kif18a: (TS28, RNA in situ) PMID:16602821
- Adsl: (TS22, RNA in situ) PMID:14681479; (TS28, RNA in situ) PMID:16602821
- Akt2: (TS28, RNA in situ) PMID:16602821
- Agbl1 (ATP/GTP binding protein-like 1): (TS28, RNA in situ) PMID:16602821
- Csrp1: (TS22, RNA in situ) PMID:14681479
- Zwint: (TS28, RNA in situ) PMID:16602821
- Spry4: (TS28, knock-in reporter) PMID:29964027
- Hes5: (TS28, RNA in situ) PMID:16602821
- Ptprt: (TS22, RNA in situ) PMID:14681479; (TS22, RNA in situ) PMID:17953485
- Sh3gl1: (TS28, RNA in situ) PMID:10816441
- Lamc1: (TS22, RNA in situ) PMID:14681479; (TS28, RNA in situ) PMID:16602821
- Tmtc1: (TS22, RNA in situ) PMID:34321999
- Gnas: (TS28, RNA in situ) PMID:16602821
- Atp7b: (TS22, RNA in situ) PMID:14681479
- Dusp11: (TS28, RNA in situ) PMID:16602821
- Fbxw2: (TS28, RNA in situ) PMID:16602821
- Tnfsf10: (TS28, RNA in situ) PMID:16602821
- Fem1c: (TS28, RNA in situ) PMID:16602821
- Aldh7a1: (TS22, RNA in situ) PMID:14681479; (TS28, RNA in situ) PMID:16602821
- Gabra1 (gamma-aminobutyric acid type A receptor subunit alpha 1): (TS28, RNA in situ) PMID:16602821
- Bbs7: (TS28, RNA in situ) PMID:16602821
- Myo7a: (TS21, RNA in situ) PMID:9278160; (TS25, immunohistochemistry) PMID:9278160; 16 more
- Col6a1: (TS22, RNA in situ) PMID:14681479
- Zfp503: (TS22, RNA in situ) PMID:14681479
- Matn2: (TS22, RNA in situ) PMID:34321999
- Ophn1: (TS28, RNA in situ) PMID:16602821
- Abcd3: (TS22, RNA in situ) PMID:14681479
- Vegfb: (TS25, immunohistochemistry) PMID:10340753; (TS20, immunohistochemistry) PMID:10340753; 6 more
- Spic: (TS22, RNA in situ) PMID:14681479
- Cdca7 (cell division cycle associated 7): (TS22, RNA in situ) PMID:14681479
- Gaa: (TS28, RNA in situ) PMID:10233847; (TS28, RNA in situ) PMID:16602821; 1 more
- Lig1 (ligase I, DNA, ATP-dependent): (TS22, RNA in situ) PMID:14681479
- Fam107b: (TS22, RNA in situ) PMID:34321999
- Adat1: (TS22, RNA in situ) PMID:14681479
- Arx: (TS22, RNA in situ) PMID:14681479; (TS22, RNA in situ) PMID:17953485
- Marcksl1: (TS22, RNA in situ) PMID:14681479; (TS28, RNA in situ) PMID:16602821
- Dusp12: (TS28, RNA in situ) PMID:16602821
- Chrm4 (cholinergic receptor, muscarinic 4): (TS28, RNA in situ) PMID:16602821
- Etv5: (TS28, RNA in situ) PMID:16602821
- Cblc: (TS22, RNA in situ) PMID:11162497
- Utrn: (TS28, RNA in situ) PMID:7731967
- Elavl3: (TS28, RNA in situ) PMID:16602821
- Dock8: (TS28, RNA in situ) PMID:16602821
- S1pr3: (TS28, RNA in situ) PMID:16602821; (TS22, RNA in situ) PMID:11443127
- Ak4: (TS28, RNA in situ) PMID:16602821
- Eps15l1: (TS22, immunohistochemistry) PMID:10906484; (TS20, immunohistochemistry) PMID:10906484
- Osbpl1a: (TS28, RNA in situ) PMID:16602821
- Dap3: (TS28, RNA in situ) PMID:16602821
- Vps26c: (TS22, RNA in situ) PMID:14681479; (TS22, RNA in situ) PMID:12466854
- Ephb1: (TS28, RNA in situ) PMID:16602821
- Uri1: (TS23, immunohistochemistry) PMID:9878255
- Agap1: (TS28, RNA in situ) PMID:16602821
- Stau1 (staufen double-stranded RNA binding protein 1): (TS28, RNA in situ) PMID:16602821
- Slc7a11: (TS23, RNA in situ) PMID:21267068
- Eps8: (TS28, RNA in situ) PMID:16602821
- Sprr2a1 (small proline-rich protein 2A1): (TS28, RNA in situ) PMID:16602821
- Bbs2: (TS28, RNA in situ) PMID:16602821
- Pfkm: (TS22, RNA in situ) PMID:14681479
- Llgl1: (TS22, RNA in situ) PMID:14681479
- Ppp2r1a: (TS22, RNA in situ) PMID:14681479
- Ednrb: (TS22, RNA in situ) PMID:30635555; (TS23, RNA in situ) PMID:21267068; 1 more
- Dab1: (TS28, RNA in situ) PMID:16602821
- Tgfb1: (TS22, immunohistochemistry) PMID:9724050; (TS22, immunohistochemistry) PMID:8119124; 5 more
- Fubp1 (far upstream element (FUSE) binding protein 1): (TS28, RNA in situ) PMID:16602821
- Calml4: (TS22, RNA in situ) PMID:34321999
- Psmb1 (proteasome (prosome, macropain) subunit, beta type 1): (TS28, RNA in situ) PMID:16602821
- Kif1b: (TS28, RNA in situ) PMID:16602821
- Dok5: (TS28, RNA in situ) PMID:16602821
- Mme: (TS22, RNA in situ) PMID:34321999
- Msmo1: (TS28, RNA in situ) PMID:16602821
- Etv1: (TS28, RNA in situ) PMID:16602821
- Tmem9: (TS22, RNA in situ) PMID:34321999; (TS28, RNA in situ) PMID:16602821
- Sostdc1: (TS28, RNA in situ) PMID:16602821
- Abcc4: (TS22, RNA in situ) PMID:14681479
- Cd247: (TS28, RNA in situ) PMID:16602821
- Itsn1: (TS22, RNA in situ) PMID:14681479
- Yars1: (TS22, RNA in situ) PMID:14681479
- Ywhae: (TS22, RNA in situ) PMID:14681479
- Zfp758: (TS28, RNA in situ) PMID:16602821
- Med1: (TS28, RNA in situ) PMID:16602821
- Dnajb1: (TS28, RNA in situ) PMID:16602821
- Ctnna2: (TS22, RNA in situ) PMID:14681479
- Actg1: (TS28, RNA in situ) PMID:16602821
- Eno3: (TS22, RNA in situ) PMID:14681479
- Abcg1: (TS22, RNA in situ) PMID:14681479
- Rpp14: (TS22, RNA in situ) PMID:14681479
- Gata6: (TS28, RNA in situ) PMID:16602821
- Epc1: (TS25, immunohistochemistry) PMID:17192267
- Mapk3 (mitogen-activated protein kinase 3): (TS22, RNA in situ) PMID:14681479
- Tusc3: (TS22, RNA in situ) PMID:14681479
- Ppp1r1b: (TS28, RNA in situ) PMID:16602821
- Tph2: (TS28, RNA in situ) PMID:16602821
- Clcn2: (TS28, RNA in situ) PMID:16602821
- Arsg: (TS23, RNA in situ) PMID:21267068; (TS20, RNA in situ) PMID:20503373; 1 more
- Trim25: (TS22, RNA in situ) PMID:14681479
- Pcdhg: (TS22, RNA in situ) PMID:14681479
- Dut: (TS28, RNA in situ) PMID:16602821
- En2 (engrailed 2): (TS28, RNA in situ) PMID:16602821
- Suclg2: (TS22, RNA in situ) PMID:14681479
- Spdef: (TS22, RNA in situ) PMID:14681479
- Ca1: (TS22, RNA in situ) PMID:14681479
- Wnt9a: (TS22, RNA in situ) PMID:14681479
- Prdm16: (TS20, RNA in situ) PMID:19050759
- Dtx3: (TS22, RNA in situ) PMID:34321999
- Kera: (TS28, RNA in situ) PMID:16602821
- Lhx9: (TS28, RNA in situ) PMID:16602821; (TS22, RNA in situ) PMID:17953485; 1 more
- Trmt1l: (TS24, knock-in reporter) PMID:17198746; (TS21, knock-in reporter) PMID:17198746; 3 more
- Vnn1: (TS22, RNA in situ) PMID:14681479
- Idh2: (TS22, RNA in situ) PMID:14681479; (TS22, RNA in situ) PMID:17626619
- Srgap3: (TS22, RNA in situ) PMID:14681479; (TS28, RNA in situ) PMID:16602821
- Dlx3: (TS28, RNA in situ) PMID:16602821; (TS22, RNA in situ) PMID:14681479
- Scel: (TS28, immunohistochemistry) PMID:11112355
- Fat1: (TS20, RNA in situ) PMID:10741417
- Acss2: (TS22, RNA in situ) PMID:14681479
- Pdk3: (TS22, RNA in situ) PMID:14681479
- Abcf2: (TS22, RNA in situ) PMID:14681479
- Slc40a1: (TS23, RNA in situ) PMID:21267068
- Kif5b: (TS22, RNA in situ) PMID:14681479
- Crat: (TS22, RNA in situ) PMID:14681479
- Jag2: (TS28, RNA in situ) PMID:16602821
- Cadm1: (TS28, RNA in situ) PMID:16602821
- H2bc4: (TS22, RNA in situ) PMID:14681479
- Cd5l: (TS28, RNA in situ) PMID:16602821
- Fgfr1: (TS28, RNA in situ) PMID:16602821; (TS22, RNA in situ) PMID:14681479
- Cort: (TS28, RNA in situ) PMID:16602821
- Tbc1d17: (TS28, RNA in situ) PMID:16602821
- Folr1: (TS22, RNA in situ) PMID:30635555; (TS22, RNA in situ) PMID:14681479; 1 more
- Atg4b: (TS28, RNA in situ) PMID:16602821
- Cmtm5: (TS28, RNA in situ) PMID:16602821
- Lpar1 (lysophosphatidic acid receptor 1): (TS28, RNA in situ) PMID:16602821
- Cdh6: (TS28, RNA in situ) PMID:16602821
- Cited2: (TS22, RNA in situ) PMID:14681479
- Acot1: (TS22, RNA in situ) PMID:14681479
- Cxcl9: (TS28, RNA in situ) PMID:16602821
- Nudt2: (TS22, RNA in situ) PMID:14681479
- Dgcr8: (TS28, RNA in situ) PMID:16602821
- Ghitm (growth hormone inducible transmembrane protein): (TS22, RNA in situ) PMID:14681479
- Ess2: (TS28, RNA in situ) PMID:16602821
- Actr10: (TS22, RNA in situ) PMID:14681479
- Coq8b: (TS23, RNA in situ) PMID:21267068
- Tspo: (TS28, RNA in situ) PMID:16602821; (TS22, RNA in situ) PMID:14681479
- Hdac2: (TS28, RNA in situ) PMID:16602821
- Fzd6: (TS22, RNA in situ) PMID:14681479
- Lypd6: (TS28, RNA in situ) PMID:16602821
- Vsnl1: (TS23, immunohistochemistry) PMID:22138150; (TS28, RNA in situ) PMID:16602821
- Cacna1c: (TS28, knock-in reporter)
- Nup50: (TS28, RNA in situ) PMID:16602821
- Slc43a3 (solute carrier family 43, member 3): (TS28, RNA in situ) PMID:16602821
- Gstm2: (TS28, RNA in situ) PMID:16602821; (TS22, RNA in situ) PMID:14681479
- Chat (choline O-acetyltransferase): (TS28, RNA in situ) PMID:16602821
- Cox6b1: (TS22, RNA in situ) PMID:14681479
- Camkk1: (TS28, RNA in situ) PMID:16602821
- Ddr2: (TS28, RNA in situ) PMID:16602821
- Sdhd: (TS22, RNA in situ) PMID:14681479
- Gas5: (TS22, RNA in situ) PMID:14681479
- Gpr6: (TS28, RNA in situ) PMID:16602821
- Ano6: (TS22, RNA in situ) PMID:19059364; (TS20, RNA in situ) PMID:19059364; 2 more
- Cxcr6: (TS28, RNA in situ) PMID:16602821
- Khk: (TS28, RNA in situ) PMID:16602821
- Mccc1: (TS22, RNA in situ) PMID:14681479
- Carm1: (TS28, RNA in situ) PMID:16602821
- Cpt1c: (TS22, RNA in situ) PMID:14681479; (TS28, RNA in situ) PMID:16602821
- Plxna4: (TS22, RNA in situ) PMID:15661641
- Ntsr1: (TS28, RNA in situ) PMID:16602821
- E2f5: (TS21, RNA in situ) PMID:9376316; (TS26, RNA in situ) PMID:9376316
- Phox2a: (TS22, RNA in situ) PMID:14681479
- Bambi: (TS22, RNA in situ) PMID:14681479
- Nae1: (TS28, RNA in situ) PMID:16602821
- M6pr: (TS25, RNA in situ) PMID:1319896
- Dusp14: (TS28, RNA in situ) PMID:16602821; (TS22, RNA in situ) PMID:14681479
- Pcyt1b: (TS28, RNA in situ) PMID:16602821
- Dok4 (docking protein 4): (TS28, RNA in situ) PMID:16602821
- Trpv5: (TS28, RNA in situ) PMID:16602821
- Map3k12 (mitogen-activated protein kinase kinase kinase 12): (TS22, RNA in situ) PMID:14681479
- Anp32a (acidic nuclear phosphoprotein 32 family member A): (TS22, RNA in situ) PMID:14681479
- Ptch1: (TS28, RNA in situ) PMID:16602821
- Prkd2: (TS26, RNA in situ) PMID:16377259
- Prnp: (TS24, RNA in situ) PMID:20394048; (TS28, RNA in situ) PMID:20394048; 2 more
- Rxfp3: (TS24, RNA in situ) PMID:15351514; (TS26, RNA in situ) PMID:15351514
- Rfx7: (TS22, RNA in situ) PMID:14681479
- Lrp1: (TS27, immunohistochemistry) PMID:23615909; (TS23, RNA in situ) PMID:7514554
- Rcan2: (TS28, RNA in situ) PMID:16602821
- Nsdhl: (TS27, immunohistochemistry) PMID:19631568
- Tspan14: (TS28, RNA in situ) PMID:16602821
- Slit2: (TS22, RNA in situ) PMID:14681479
- Cep120: (TS28, RNA in situ) PMID:16602821
- Abhd3: (TS23, RNA in situ) PMID:21267068
- Fzd1: (TS20, RNA in situ) PMID:17582687; (TS28, knock-in reporter); 1 more
- Epha6: (TS28, RNA in situ) PMID:16602821
- Tnni3: (TS22, RNA in situ) PMID:14681479
- Trim21: (TS28, RNA in situ) PMID:16602821
- Ephx1: (TS23, RNA in situ) PMID:21267068; (TS22, RNA in situ) PMID:14681479
- Gusb (glucuronidase, beta): (TS22, RNA in situ) PMID:14681479
- Ube3b: (TS22, RNA in situ) PMID:14681479
- Slc9a6: (TS28, knock-in reporter)
- Hes3: (TS22, RNA in situ) PMID:14681479; (TS24, RNA in situ) PMID:9152013
- Kcnip4: (TS28, RNA in situ) PMID:16602821
- mt-Atp6: (TS22, RNA in situ) PMID:14681479
- Cdkn2a (cyclin dependent kinase inhibitor 2A): (TS28, RNA in situ) PMID:16602821
- Tpp1: (TS22, RNA in situ) PMID:34321999; (TS28, RNA in situ) PMID:16602821
- Ppp1r16b: (TS28, RNA in situ) PMID:16602821
- Numb: (TS28, RNA in situ) PMID:16602821
- Insig2: (TS28, RNA in situ) PMID:16602821
- Ror1: (TS22, RNA in situ) PMID:34321999; (TS22, RNA in situ) PMID:14681479
- Slc25a3: (TS22, RNA in situ) PMID:14681479
- Aldh9a1 (aldehyde dehydrogenase 9, subfamily A1): (TS22, RNA in situ) PMID:14681479
- Trib1: (TS28, RNA in situ) PMID:16602821
- Dhh: (TS28, RNA in situ) PMID:16602821
- Nsf: (TS28, RNA in situ) PMID:16602821
- Antxr1: (TS28, immunohistochemistry) PMID:29863500
- Itpk1: (TS28, immunohistochemistry) PMID:19482943
- Itsn2: (TS28, RNA in situ) PMID:16602821
- Nova2: (TS28, RNA in situ) PMID:16602821
- Rai1 (retinoic acid induced 1): (TS28, RNA in situ) PMID:16602821
- Galnt1 (polypeptide N-acetylgalactosaminyltransferase 1): (TS22, RNA in situ) PMID:11278534; (TS28, RNA in situ) PMID:16602821
- Usp14: (TS28, RNA in situ) PMID:16602821
- Tgfbi: (TS28, RNA in situ) PMID:16602821; (TS26, RNA in situ) PMID:10913330; 2 more
- Nkain3: (TS28, RNA in situ) PMID:16602821
- Apbb1: (TS22, RNA in situ) PMID:14681479
- Inmt: (TS22, RNA in situ) PMID:14681479
- Zfp385a (zinc finger protein 385A): (TS28, RNA in situ) PMID:16602821
- Gdnf: (TS28, RNA in situ) PMID:16602821
- Camk2g: (TS28, RNA in situ) PMID:16602821; (TS22, RNA in situ) PMID:14681479
- Bclaf3: (TS28, RNA in situ) PMID:16602821
- Dusp1: (TS28, RNA in situ) PMID:16602821; (TS22, RNA in situ) PMID:14681479
- Postn: (TS21, RNA in situ) PMID:12799472
- Col9a3 (collagen, type IX, alpha 3): (TS28, RNA in situ) PMID:16602821
- Grk5: (TS28, knock-in reporter)
- Tymp (thymidine phosphorylase): (TS28, RNA in situ) PMID:16602821
- BC031181: (TS28, RNA in situ) PMID:16602821
- Cadps: (TS28, RNA in situ) PMID:16602821
- Runx1: (TS21, RNA in situ) PMID:7647375; (TS20, RNA in situ) PMID:7647375
- Ppfia1 (protein tyrosine phosphatase, receptor type, f polypeptide (PTPRF), interacting protein (liprin), alpha 1): (TS28, RNA in situ) PMID:16602821
- Bcat2: (TS22, RNA in situ) PMID:14681479
- Sin3b: (TS28, RNA in situ) PMID:16602821
- Hdc: (TS22, RNA in situ) PMID:14681479
- Ensa: (TS28, RNA in situ) PMID:16602821
- Cpd: (TS22, RNA in situ) PMID:14681479
- Dld: (TS22, RNA in situ) PMID:14681479
- Slco1c1 (solute carrier organic anion transporter family, member 1c1): (TS23, RNA in situ) PMID:21267068; (TS22, RNA in situ) PMID:34321999; 1 more
- Trappc10: (TS22, RNA in situ) PMID:14681479
- Rbck1: (TS28, RNA in situ) PMID:16602821
- Sybu: (TS28, immunohistochemistry) PMID:16750881; (TS27, immunohistochemistry) PMID:16750881
- Atp5f1a: (TS22, RNA in situ) PMID:14681479
- Eef1e1: (TS28, RNA in situ) PMID:16602821
- Tab2: (TS22, RNA in situ) PMID:14681479
- Chrna4 (cholinergic receptor, nicotinic, alpha polypeptide 4): (TS22, RNA in situ) PMID:17953485; (TS22, RNA in situ) PMID:14681479
- Atp1a4: (TS27, immunohistochemistry) PMID:28746879; (TS24, immunohistochemistry) PMID:28746879; 1 more
- Bahcc1: (TS28, RNA in situ) PMID:16602821
- Chchd10 (coiled-coil-helix-coiled-coil-helix domain containing 10): (TS23, RNA in situ) PMID:21267068
- Camk1g: (TS28, RNA in situ) PMID:16602821
- Cacng8: (TS28, RNA in situ) PMID:16602821
- Azin2: (TS22, RNA in situ) PMID:14681479
- Slc16a12: (TS23, RNA in situ) PMID:21267068
- Foxa1: (TS28, RNA in situ) PMID:16602821
- Slc13a1: (TS22, RNA in situ) PMID:14681479
- Mxra8: (TS23, RNA in situ) PMID:21267068
- Rack1: (TS21, RNA in situ) PMID:16414032; (TS21, immunohistochemistry) PMID:16414032; 1 more
- Atp5mg: (TS22, RNA in situ) PMID:14681479
- Bgn (biglycan): (TS23, RNA in situ) PMID:12799472
- Pkd1: (TS28, RNA in situ) PMID:16602821; (TS27, immunohistochemistry) PMID:9140045
- Alx3: (TS22, RNA in situ) PMID:14681479
- Mc1r: (TS27, RNA in situ) PMID:29316344
- Tle3 (transducin-like enhancer of split 3): (TS22, RNA in situ) PMID:14681479
- Pten: (TS28, RNA in situ) PMID:16602821
- Park7: (TS28, RNA in situ) PMID:16602821
- Ano1: (TS22, RNA in situ) PMID:14681479
- Cdk17: (TS28, RNA in situ) PMID:16602821
- Acsbg1: (TS28, RNA in situ) PMID:16602821
- Fcer1g: (TS28, RNA in situ) PMID:16602821
- Nkd1: (TS28, RNA in situ) PMID:16602821
- Snx5: (TS28, RNA in situ) PMID:16602821
- H13: (TS28, RNA in situ) PMID:12972007; (TS28, RNA in situ) PMID:16730383
- Ets1: (TS22, RNA in situ) PMID:14681479; (TS22, RNA in situ) PMID:9130605
- Blk: (TS28, RNA in situ) PMID:16602821
- Mef2c: (TS22, RNA in situ) PMID:14681479; (TS28, RNA in situ) PMID:16602821
- Ap2b1: (TS22, RNA in situ) PMID:14681479
- Angpt2: (TS28, RNA in situ) PMID:16602821
- Wdr31: (TS23, RNA in situ) PMID:21267068
- Pbk: (TS22, RNA in situ) PMID:14681479
- Atg7: (TS28, RNA in situ) PMID:16602821
- Ndfip2: (TS28, RNA in situ) PMID:16602821
- Elk4: (TS28, RNA in situ) PMID:16602821
- Akr1a1 (aldo-keto reductase family 1, member A1): (TS22, RNA in situ) PMID:14681479
- Hpgd: (TS22, RNA in situ) PMID:14681479
- Nr2f1: (TS20, RNA in situ) PMID:7708064; (TS22, RNA in situ) PMID:7708064
- Aspa: (TS28, RNA in situ) PMID:16602821; (TS22, RNA in situ) PMID:14681479
- Gadd45g: (TS22, RNA in situ) PMID:14681479
- Zeb1: (TS28, RNA in situ) PMID:16602821
- Mcm5: (TS22, RNA in situ) PMID:14681479
- Prpf40a: (TS28, RNA in situ) PMID:16602821; (TS22, RNA in situ) PMID:14681479
- Ndst3: (TS28, RNA in situ) PMID:16602821
- Dhfr: (TS22, RNA in situ) PMID:14681479
- Cdkn1b: (TS28, RNA in situ) PMID:16602821
- Snrk: (TS28, RNA in situ) PMID:16602821
- Slc39a8: (TS23, RNA in situ) PMID:21267068
- Agtr1a: (TS28, RNA in situ) PMID:16602821
- Ezr: (TS22, RNA in situ) PMID:34321999; (TS22, RNA in situ) PMID:14681479; 1 more
- Nudt9 (nudix hydrolase 9): (TS28, RNA in situ) PMID:16602821
- Pak4: (TS22, RNA in situ) PMID:14681479
- Pdgfra: (TS24, immunohistochemistry) PMID:9199674; (TS22, RNA in situ) PMID:14681479
- Orai2: (TS22, RNA in situ) PMID:34321999
- Syne1: (TS22, RNA in situ) PMID:14681479
- Trmt9b (tRNA methyltransferase 9B): (TS28, RNA in situ) PMID:16602821
- B3galt2: (TS28, knock-in reporter)
- Uchl1 (ubiquitin carboxy-terminal hydrolase L1): (TS28, RNA in situ) PMID:16602821
- Bbs1: (TS28, RNA in situ) PMID:16602821
- Sncb: (TS28, RNA in situ) PMID:16602821
- Gls: (TS22, RNA in situ) PMID:14681479
- Pgap2 (post-GPI attachment to proteins 2): (TS24, knock-in reporter) PMID:31232685; (TS27, knock-in reporter) PMID:31232685
